# NAD transmembrane transport

Organism: Homo sapiens
Source: Gene Ontology annotations
Aspect: biological process
Evidence codes: IEA electronic annotation

The process in which a nicotinamide adenine dinucleotide is transported across a membrane; transport may be of either the oxidized form, NAD, or the reduced form, NADH.

Genes annotated directly (3):
- SLC25A17 (solute carrier family 25 member 17): involved in, IEA
- SLC25A47 (solute carrier family 25 member 47): involved in, IEA
- SLC25A53 (solute carrier family 25 member 53): involved in, IEA

Further genes annotated to more specific terms (2):
- SLC25A51 (solute carrier family 25 member 51)
- SLC25A52 (solute carrier family 25 member 52)

Identifier: GO:0035352
Synonyms: NAD membrane transport
Parent terms: is a NAD transport; is a purine-containing compound transmembrane transport; is a nucleotide transmembrane transport
Child terms with annotated genes: mitochondrial NAD transmembrane transport (2)
